Organism: Drosophila melanogaster
Source: TFLink, small- and large-scale evidence

Targets (59):
Actn, Agpat2, anne, AOX3, BcDNA.GH07466, bnb, CG10877, CG11360, CG12984, CG12984-RA, CG13800-RA, CG1764, CG1812, CG18766, CG31087, CG32306-RD, CG32521-RA, CG33232-RA, CG33644, CG33645, CG34359-RC, CG46339, CG7781, CG9500, ci,
Cyp9h1, fzo, GramD1B, grk, Gs2, HmgZ, IP3K2, koko-RF, larp, lsn, mfas, mfas-RG, mfas-RJ, mfas-RK, mfas-RO, MFS10, milt, Mnr, NLaz, ph-p, rost, RpS4, sda, shot, sp3,
Svil, Tango8, Tip60, tna, tna-RB, tyf, usp, Vti1b, zfh2

Transcription factor: pb (proboscipedia)
